Organism: Xenopus tropicalis
Source: Alliance of Genome Resources disease annotations
Evidence codes: IEA electronic annotation

Associated genes (1):
- smarcb1 (SWI/SNF related BAF chromatin remodeling complex subunit B1): implicated via orthology, IEA based on SMARCB1 (Hsa), Snr1 (Dme)

Disease: Coffin-Siris syndrome 3
A Coffin-Siris syndrome that has material basis in an autosomal dominant mutation of the SMARCB1 gene on chromosome 22q11.23.
Identifier: DOID:0070045
Synonyms: autosomal dominant mental retardation 15; CSS3; INTELLECTUAL DISABILITY, AUTOSOMAL DOMINANT 15; MRD15; SMARCB1-RELATED BAFOPATHY
Parent terms: is a Coffin-Siris syndrome
